Organism: Homo sapiens
Source: DSigDB
Evidence: ChEMBL activity

Targets (2):
- KDM4A (lysine demethylase 4A): Potency 50118.7 nM
- TTR (transthyretin)

Compound: 8-Anilino-1-naphthalenesulfonic acid
